Organism: Mus musculus (genes given as human orthologs)
Source: Harmonizome dataset MPO Gene-Phenotype Associations
Set type: phenotype
Association: gene-phenotype associations from phenotyping studies of knockout mice
Measurement: association by various assays depending on phenotype

Genes (26):
PER2, PFKM, SCMH1, SPI1, HOXA9, CBL, TAL1, ASXL1, MAN2A1, RUNX1, MYB, ARID4A, TET2, CDK6, ELF4, NPM1, MATK, SPP1, ITGA2B, ARID1A, GIMAP1-GIMAP5, CDKN1A, GFI1, CEBPA, KMT2E,
SIPA1

Gene set: increased hematopoietic stem cell number
greater cell count of the multipotent, self-renewing stem cells found in the bone marrow, yolk sac and the fetal liver; HSCs give rise to all the types of both the myeloid and lymphoid cell lineages (Mammalian Phenotype Ontology, MP_0004809)
Link: http://www.informatics.jax.org/searches/Phat.cgi?id=MP:0004809
